Organism: Homo sapiens
Source: Enrichr library Rummagene transcription factors
Set type: gene sets mined from supplementary tables of open-access papers
Resource: https://rummagene.com/

Genes (281):
ABCB4, ABCC1, ABHD17C, ADAMTS6, ADGRA3, ADGRE2, ADGRE5, AFDN, AGAP3, AKAP12, AKR1E2, ANKH, ANKRD50, ANXA1, ANXA5, ARHGAP24, ARHGEF12, ARHGEF3, ARL4D, ARMH1, ARPP21, ATF3, ATP10A, ATP9A, B3GNT5,
BAALC, BASP1, BCL2L11, BEST3, BHLHE40, BMAL2, BMF, BTLA, CA1, CACNB2, CAMK2D, CAPS2, CBX1, CCDC112, CCNJL, CD244, CD300LF, CD33, CD34, CD36, CDC14B, CDC14C, CDH11, CDYL2, CEACAM21,
CEP85L, CHD7, CHST12, CHST15, CHST2, CNN3, CNR2, COBLL1, CPA3, CSRP2, CTHRC1, CTSH, CXCL1, CXCL2, CXCL3, CYTL1, DAPK1, DDIT4, DEF8, DERL3, DLL1, DNMT3B, DOCK9, DOK2, DUSP2,
ECM1, EEPD1, EFNB2, EGR1, EMILIN2, EPB41L5, EPHA7, EXT1, F13A1, FAM124B, FAM169A, FCMR, FCRL1, FCRL2, FGFR1, FLT3, FOSL2, FRMD4A, FRMD8, FRMD8P1, FSCN1, FYN, GAB1, GAS2L3, GATA3,
GCNT2, GCSAM, GDA, GIMAP4, GNAZ, GRAMD1C, GYPC, HBEGF, HGF, HSPA1B, HTRA3, HYCC1, ICAM2, ID2, IFI27, IFI27L1, IFI27L2, IL10, IL18, IPCEF1, ITGA6, ITGA9, JCHAIN, KCTD12, KHDRBS3,
KLF4, LAMB2, LDAF1, LDLR, LEF1, LGALS1, LPAR6, LPCAT2, LPCAT3, LRIG1, LST1, MAFF, MAP3K8, MARCKS, MCTP2, MECOM, METRNL, MICAL2, MLC1, MME, MPEG1, MPO, MPP7, MS4A3, MS4A6A,
MS4A6E, MSR1, MTCL1, MTSS1, MTURN, MVD, MYH10, MYO1B, MYRIP, NCF1, NCF1B, NCF1C, NECTIN1, NEDD9, NEGR1, NFIL3, NFIX, NPDC1, NPY, NR3C2, NR4A1, NR4A2, NR4A3, NRP1, NRXN3,
NXN, OLFML2A, P2RY14, P4HA2, PAM, PARD3, PATJ, PDE1A, PDE6B, PDGFA, PEG10, PHGDH, PIK3R3, PKIA, PLAUR, PLB1, PLIN2, POU4F1, PRKAR2B, PTP4A3, PTPRD, PTPRM, PXDC1, PYGL, QSOX2,
RAB3D, RAB40A, RAB40AL, RAB40B, RAI14, RAPGEF5, RGL1, RGS1, RGS18, RGS2, RILPL2, RIN3, RIOX2, RPH3AL, S100A10, S100A4, SALL4, SDC2, SEMA6A, SESN2, SETBP1, SGCE, SH3BP5, SHROOM3, SIGLEC6,
SLC2A14, SLC2A3, SLC35D2, SLC39A3, SLC43A2, SLC7A5, SLC7A7, SLFN11, SLFN13, SMAD1, SMOX, SNAI1, SNCA, SPHK1, SPP1, SPRED2, ST8SIA5, STARD4, STIM2, STK32B, STK33, STXBP5, SUCLG2, SULT1A1, SULT1A2,
SULT1A3, SULT1A4, SYNE2, SYT1, SYTL2, TAF13, TBC1D4, TBC1D9, TCL1A, TDRD9, TEX30, TFPI, THRB, TLN2, TMCC3, TMEM273, TMEM65, TNFRSF13C, TNFSF9, TNNT1, TOB1, UBASH3B, USP36, USP53, VASH2,
WT1, YES1, ZBTB46, ZDBF2, ZFP30, ZNF878

Gene set: PMC5557398-13045 2017 515 MOESM1 ESM.xlsx-S12-ZNF384 DiffExprGene-Unnamed 1 ZNF384
Study: PMC5557398
